Organism: Mus musculus
Source: miEAA, GO Annotations indirect mature

microRNAs (5):
- mmu-miR-124-3p
- mmu-miR-122-5p
- mmu-miR-24-3p
- mmu-miR-362-5p
- mmu-miR-340-5p

microRNA set: aminergic neurotransmitter loading into synaptic vesicle (GO:0015842)
